# NUP153

Organism: Homo sapiens
Source: Harmonizome dataset NURSA Protein-Protein Interactions
Set type: interacting protein
Association: protein-protein associations by co-occurrence of proteins in complexes recovered using IP-MS
Measurement: protein complex by immuno-precipitation followed by mass spectrometry

nucleoporin 153kDa. Nuclear pore complexes regulate the transport of macromolecules between the nucleus and cytoplasm. They are composed of at least 100 different polypeptide subunits, many of which belong to the nucleoporin family. Nucleoporins are glycoproteins found in nuclear pores and contain characteristic pentapeptide XFXFG repeats as well as O-linked N-acetylglucosamine residues oriented towards the cytoplasm. The protein encoded by this gene has three distinct domains: a N-terminal region containing a pore targeting and an RNA-binding domain domain, a central region containing multiple zinc finger motifs, and a C-terminal region containing multiple XFXFG repeats. Alternative splicing results in multiple transcript variants of this gene. [provided by RefSeq, May 2013] (NCBI Entrez Gene Database, 9972)

Genes (1):
NUP50

Link: http://www.ncbi.nlm.nih.gov/gene/9972
